positive regulation of phosphorylation
Sus scrofa, Gene Ontology annotations

Any process that activates or increases the frequency, rate or extent of addition of phosphate groups to a molecule.

Identifier: GO:0042327
Synonyms: up regulation of phosphorylation; up-regulation of phosphorylation; upregulation of phosphorylation
Parent terms: is a regulation of phosphorylation; is a positive regulation of phosphate metabolic process
Regulates: positively regulates phosphorylation
Child terms with annotated genes: positive regulation of protein phosphorylation (15); positive regulation of kinase activity (9)
Aspect: biological process
Evidence codes: IEA electronic annotation; ISS sequence or structural similarity

Genes annotated directly (1):
- WEE2 (WEE2 oocyte meiosis inhibiting kinase): involved in, IEA; ISS

Genes annotated directly: involved in, IEA (12):
ANG, DHX34, DSCAM, EGF, EREG, FZD7, GLMN, KCTD20, MIF, NRP1, RIPK1, THBS1

Further genes annotated to more specific terms (15):
ADCYAP1, C3, CASS4, FGF1, IL15, IL4, JAK2, LEP, MT3, PIK3R5, PPIA, RACK1, THPO, TRPV4, VEGFA
